Compound: compound 25c [PMID: 36649216]
Species: Homo sapiens
Database: Probes & Drugs

Targets (5):
- FLT4 (fms related receptor tyrosine kinase 4): inhibitor; biochemical pActivity 6.37
- MAPK10 (mitogen-activated protein kinase 10): inhibitor; biochemical pActivity 7.07; cellular pActivity 5.03
- MAPK8 (mitogen-activated protein kinase 8): inhibitor; biochemical pActivity 5.0
- MAPK9 (mitogen-activated protein kinase 9): inhibitor; biochemical pActivity 5.03
- TNIK (TRAF2 and NCK interacting kinase): inhibitor; biochemical pActivity 6.44
